Organism: Mus musculus
Source: miEAA, GO Annotations indirect mature

microRNAs (20):
mmu-miR-342-3p, mmu-miR-3064-5p, mmu-miR-3085-3p, mmu-miR-3470b, mmu-miR-3087-3p, mmu-miR-380-3p, mmu-miR-129-2-3p, mmu-miR-377-3p, mmu-miR-292a-5p, mmu-miR-340-5p, mmu-miR-3089-5p, mmu-miR-1192, mmu-miR-1901, mmu-miR-495-3p, mmu-miR-290a-5p, mmu-miR-5106, mmu-miR-129-1-3p, mmu-miR-742-3p, mmu-miR-470-5p, mmu-miR-3108-5p

microRNA set: 5'-(N(7)-methylguanosine 5'-triphospho)-[mRNA] hydrolase activity (GO:0140933)
